Gene set: PMC9922684-mmc7.xlsx-overlay Epi-Up pg-hfd-pvalues-Unnamed 3
Species: Homo sapiens
Database: Enrichr library Rummagene signatures
Study: PMC9922684
Set type: gene sets mined from supplementary tables of open-access papers
Resource: https://rummagene.com/

Labelled up (11):
COL5A1 COL6A2 TGFB1 COL6A5 COPA IGF2 ADIPOQ THBS1 THY1 ANXA1 LAMC1
